Organism: Homo sapiens
Source: Harmonizome dataset HMDB Metabolites of Enzymes
Set type: metabolite
Association: protein-metabolite associations by manual literature curation
Measurement: association by literature curation

Genes (10):
- B4GALNT1 (beta-1,4-N-acetyl-galactosaminyltransferase 1)
- GLB1 (galactosidase beta 1)
- GM2A (ganglioside GM2 activator)
- HEXA (hexosaminidase subunit alpha)
- HEXB (hexosaminidase subunit beta)
- LCT (lactase)
- NEU1 (neuraminidase 1)
- NEU2 (neuraminidase 2)
- NEU4 (neuraminidase 4)
- ST3GAL5 (ST3 beta-galactoside alpha-2,3-sialyltransferase 5)

Set: Ganglioside GA2 (d18:1/18:0)
Link: http://www.hmdb.ca/metabolites/HMDB04891
